# GTEx Nerve 20-29 vs 60-69

Organism: Homo sapiens
Source: Harmonizome dataset GTEx Tissue-Specific Aging Signatures
Set type: tissue sample
Association: gene-tissue sample associations by differential expression of gene across tissue samples
Measurement: gene expression by RNA-seq

aging signature described by "GTEx [Tissue] [Background Age] vs [Sample Age]" (Genotype Tissue Expression)

Increased expression (250):
EDA2R, RASEF, CDKN2A, CORO2B, HNF4G, PARP8, MIR34AHG, PAPPA, TFAP2B, HAND2, PYHIN1, GSAP, HAND2-AS1, ZMAT3, PTCHD4, ARAP2, HOXD10, NTNG1, MYO5A, RASGEF1C, HLA-DOA, CNTN2, HLA-DMA, NTM, KIF5A,
RAP1GAP2, SLC6A15, CIITA, APOBEC3H, CSMD3, PLEKHH1, GALR1, GAP43, MGAT4C, CYFIP2, DDB2, COBL, FRMD5, ATP2B2, ABCB5, COL7A1, L1CAM, DNM3, MAP4K5, AKAP19, MROH7, GRIK2, SH3BP2, SHH, TMOD2,
IL15, PPFIBP2, MIR3142HG, AQP11, KCNMB4, ANKRD6, OPCML, PLAG1, PTPRZ1, RUNX2, ARHGEF4, EPS8L2, MGAT5B, HOXD9, PALD1, LSAMP, INPP4A, TNFRSF19, BRSK1, TLE1, PLEKHG4B, FIGN, PCDHA10, FGF5, TBC1D32,
PARP10, MTSS2, TFAP2E, UNC13D, TVP23A, TMEM229B, ACP6, ME3, VPS13C, DAB1, LRRTM2, TRIM9, CCDC181, CD74, PCDHA2, ADGRB3, WDR97, HLA-DRB1, ITGB8, PCDHA3, L3MBTL4, ACOT11, BEX1, PATL2, B4GALNT4,
DUSP2, FLRT1, INSC, CELF6, NEFL, ABCB4, CPNE7, REC8, UBA7, HLA-DPB1, DSC3, CNKSR3, STARD4, RALYL, RARRES2, ESPN, KRTCAP3, FBXW7, EOMES, DLGAP1, HLA-DPA1, NEDD4L, CNIH3, LINC00327, PCDHB2,
ZMAT1, HLA-DMB, RADX, EPHA6, ADD3, LRRCC1, RFX5, CDKN2B-AS1, SMIM5, UCN, SPIB, DRD2, FCHSD1, MARCHF1, C1orf198, NIM1K, SAXO4, ZNF516, STK32A, APC2, TNFRSF14, FRMPD3, LINC00466, SLF2, PLAAT4,
CASP1, RALGPS1, GSTO2, PPP2R2B, FAM181B, PDE1C, PCNX2, LEF1, MRO, LRCH3, ALK, HLA-DRA, CHL1-AS1, DRAXIN, POLI, TP53INP2, DIRAS3, ST3GAL6, STRC, MNMIP1, CYP27A1, LINC01550, PBX4, RXRG, GDNF,
BHLHE22, NAT14, GAA, PSMB9, C20orf203, GFRA3, PDE8A, MYO15B, FDXR, PLXNA3, CMTM7, FBXO44, ENO2, MYRF, LINC02987, ACSS3, INTS6L, KHDRBS3, NR2F1-AS1, CERKL, RASGRP1, POLR2F, MAPK4, LIN7A, CHIC1,
CC2D1A, CAPN5, LPAR2, MAN2A2, CELSR3, SLC35F3, CDK9, ACSS1, MOV10, ACSBG1, GRIK4, TP53INP1, ZNG1C, DHX58, TTYH1, ACBD4, TRPS1, HLA-DQA1, DIP2A, CCDC14, NUDT3, ARHGAP32, LINC00173, COL19A1, PLCE1,
STKLD1, OXCT1-AS1, ZCWPW1, CEP70, KCTD1, TLR6, LIMD2, ITGB4, APOBEC3F, GEMIN8, ARMCX4, HOXC8, HLA-F-AS1, MYO1E, CHCHD7, MAPK8IP3, CYP2U1, PAXBP1, SYT10, LMF2, ARHGAP33, MSH5, TMEM178B, MROH6, NIBAN3

Decreased expression (249):
ITGB5, TMEM132C, PEA15, WSB2, ZDHHC3, VLDLR, PCSK6, DMTN, ABCG1, ZNF518B, ELOVL1, TGFA, PRKAG2, ACP2, CILP, MLIP, TESK2, FAM234A, GDE1, RNF10, FILIP1, CCDC192, MYO1B, MYLIP, AK4,
RIMS3, BOK, CENPN, CCDC6, PEDS1, NACC1, THRB, ENPP2, RILP, DDAH1, MOB3B, LGI3, SLC35C1, CHEK2, ZDHHC14, S100A1, MSRA, NFASC, HNMT, LOC119746555, FBXL7, CEMIP2, GHR, PPP3R1, SNCG,
MYL9, LIMCH1, TIE1, PRXL2A, SPTB, NACC2, AGPAT4, C19orf12, RASSF3, OSBPL1A, ELOA, MN1, MGLL, AIF1L, PLPP3, FBLN5, PI15, SPRING1, ATP6V1H, ATP9A, ECHDC1, LPL, CAPN11, RAPSN, GID4,
MAGI2, MAP7D1, SLC25A10, CAV2, MTPN, HAGH, SEPTIN11, SSTR2, PPP1R16B, KCMF1, SLC2A4, DIAPH2, CNTF, CHST2, SH3BGRL2, CUL3, RANBP17, NOL7, GLDC, ACOX1, ZNF551, UBA2, RAET1E, PRUNE2, ANXA4,
DGAT2, SNTA1, BAG5, ATG9A, NAA60, KIF3B, LHPP, SIRPA, KREMEN1, ITIH3, CLDN14, GJA5, LGI2, GJA4, CMAS, TBC1D9, CPEB4, DRP2, ABHD5, DIRAS2, FSCN1, FBXL16, SQOR, SYNDIG1, TPRG1L,
HSPA4, RACGAP1, RNF41, ACP7, AGTR1, UBE3C, PEX19, SPAG5, DHX40, VKORC1L1, VPS13D, KIF5C, MAPK8IP1, SEPHS2, GNE, BPNT2, DERA, CAV1, NKIRAS1, SMIM13, ADH1C, UNC119, TAX1BP1, TYRO3, INPP5K,
ARID3C, CCDC25, LRRC8A, ACBD7, ECEL1, PVR, AVEN, DCAF11, MEGF11, ETFA, ECHS1, TBX3, RNF185, ATMIN, TCAIM, RPS6KA2, ETNPPL, PC, HAPSTR1, RAMP1, GSTM3, MARCHF10, FAIM2, GAS2L1, ABCA13,
ATP1A1, PLEKHG7, SLC12A2, HIBADH, NANOS1, MAPKAP1, HAPLN2, TPST2, OR51E2, KIF23, TES, CPAMD8, ITGA3, SEL1L3, DCAF6, SERBP1, PLEKHF1, CLIP3, UCHL3, ACOT7, DUSP14, NLRX1, ATP5F1A, ITPKB, ADO,
ACTRT3, INKA2, GAMT, VDAC2, PCOLCE2, HYLS1, SMCO3, KCNG1, FZD5, NKD1, LYPD6, SLC27A6, GJB1, PPP1CC, SMPDL3A, PALMD, PRUNE1, RNF26, RGN, ZFAND3, GPT2, KPNA3, DPH3, KLHDC3, B3GNT8,
ITPR2, PALS1, ISOC1, ACKR3, P3H2, AKR1B1, TTC9, LGALS8, ATP6V1D, FKBPL, NCKAP1, RBPMS2, HSPB2, PLEKHG6, RASL11A, EVI5L, PPA1, CLEC16A, PTS, GRSF1, KCNJ11, PCDH18, GNAI1, SDK1
